# spinocerebellar ataxia 45

Organism: Danio rerio
Source: Alliance of Genome Resources disease annotations
Evidence codes: IEA electronic annotation

An autosomal dominant cerebellar ataxia that has material basis in heterozygous mutation in the FAT2 gene on chromosome 5q33.

Associated genes (1):
- fat2 (FAT atypical cadherin 2): implicated via orthology, IEA based on FAT2 (Hsa)

Identifier: DOID:0080287
Synonyms: FAT2-RELATED CONDITION; SCA45; spinocerebellar ataxia type 45
Parent terms: is a autosomal dominant cerebellar ataxia
